# LINC02206

Organism: Homo sapiens
Source: Enrichr library lncHUB lncRNA Co-Expression
Set type: genes whose expression correlates most with the named gene across public RNA-seq samples
Resource: https://amp.pharm.mssm.edu/lnchub/

Genes (100):
- NEURL2 (neuralized E3 ubiquitin protein ligase 2)
- MARCOL (MARCO like)
- RHBDL1 (rhomboid like 1)
- C17orf67 (chromosome 17 open reading frame 67)
- UBASH3A (ubiquitin associated and SH3 domain containing A)
- NTHL1 (nth like DNA glycosylase 1)
- IRF3 (interferon regulatory factor 3)
- PAXX (PAXX non-homologous end joining factor)
- FLT3LG (fms related receptor tyrosine kinase 3 ligand)
- NTF4 (neurotrophin 4)
- CD3D (CD3 delta subunit of T-cell receptor complex)
- FAM240C (family with sequence similarity 240 member C)
- ZFAND2B (zinc finger AN1-type containing 2B)
- MGMT (O-6-methylguanine-DNA methyltransferase)
- CHMP4A (charged multivesicular body protein 4A)
- ZAP70 (zeta chain of T cell receptor associated protein kinase 70)
- TBATA (thymus, brain and testes associated)
- OVOL3 (ovo like zinc finger 3)
- CD2 (CD2 molecule)
- CDC26 (cell division cycle 26)
- FOXN1 (forkhead box N1)
- NOSIP (nitric oxide synthase interacting protein)
- TRNAU1AP (tRNA selenocysteine 1 associated protein 1)
- OXCT2 (3-oxoacid CoA-transferase 2)
- NAT14 (N-acetyltransferase 14 (putative))
- GZMM (granzyme M)
- SPINK6 (serine peptidase inhibitor Kazal type 6)
- SLC6A14 (solute carrier family 6 member 14)
- TIPE2 (TNF alpha induced protein 8 like 2)
- C22orf31 (chromosome 22 open reading frame 31)
- PSMB11 (proteasome subunit beta 11)
- ARL6IP4 (ARF like GTPase 6 interacting protein 4)
- IZUMO4 (IZUMO family member 4)
- LENG1 (leukocyte receptor cluster member 1)
- MZB1 (marginal zone B and B1 cell specific protein)
- PPP2R3B (protein phosphatase 2 regulatory subunit B''beta)
- CARMIL2 (capping protein regulator and myosin 1 linker 2)
- ACAP1 (ArfGAP with coiled-coil, ankyrin repeat and PH domains 1)
- RPLP2 (ribosomal protein lateral stalk subunit P2)
- MYL5 (myosin light chain 5)
- PVRIG (PVR related immunoglobulin domain containing)
- PRMT7 (protein arginine methyltransferase 7)
- SEPTIN1 (septin 1)
- SH2D7 (SH2 domain containing 7)
- CD3E (CD3 epsilon subunit of T-cell receptor complex)
- LAT (linker for activation of T cells)
- MAGEA6 (MAGE family member A6)
- RPL28 (ribosomal protein L28)
- SH3TC1 (SH3 domain and tetratricopeptide repeats 1)
- RPS9 (ribosomal protein S9)
- LTB (lymphotoxin beta)
- LIMD2 (LIM domain containing 2)
- QTGAL (queuosine-tRNA galactosyltransferase)
- OR10R2 (olfactory receptor family 10 subfamily R member 2)
- GRAP2 (GRB2 related adaptor protein 2)
- MRPL27 (mitochondrial ribosomal protein L27)
- FRG1 (FSHD region gene 1)
- SIT1 (signaling threshold regulating transmembrane adaptor 1)
- PTTG2 (pituitary tumor-transforming 2)
- C1orf74 (chromosome 1 open reading frame 74)
- TNFRSF4 (TNF receptor superfamily member 4)
- RPL36 (ribosomal protein L36)
- DEF6 (DEF6 guanine nucleotide exchange factor)
- CD247 (CD247 molecule)
- SURF2 (surfeit 2)
- CD8B (CD8 subunit beta)
- RPLP1 (ribosomal protein lateral stalk subunit P1)
- CCDC142 (coiled-coil domain containing 142)
- CALML3 (calmodulin like 3)
- PSMB10 (proteasome 20S subunit beta 10)
- TBC1D10C (TBC1 domain family member 10C)
- CD7 (CD7 molecule)
- ADA (adenosine deaminase)
- HCST (hematopoietic cell signal transducer)
- NUDT18 (nudix hydrolase 18)
- HRAS (HRas proto-oncogene, GTPase)
- MRPL53 (mitochondrial ribosomal protein L53)
- C12orf42 (chromosome 12 open reading frame 42)
- BACC1 (BPTF associated chromatin complex component 1)
- PPCDC (phosphopantothenoylcysteine decarboxylase)
- LCK (LCK proto-oncogene, Src family tyrosine kinase)
- LRCOL1 (leucine rich colipase like 1)
- CD6 (CD6 molecule)
- NUDT1 (nudix hydrolase 1)
- TMIGD2 (transmembrane and immunoglobulin domain containing 2)
- TRAF2 (TNF receptor associated factor 2)
- CD1C (CD1c molecule)
- EDF1 (endothelial differentiation related factor 1)
- GMFG (glia maturation factor gamma)
- PTCRA (pre T cell antigen receptor alpha)
- MRPL54 (mitochondrial ribosomal protein L54)
- TZMP1 (transition zone microprotein 1)
- TRAF3IP3 (TRAF3 interacting protein 3)
- NAIF1 (nuclear apoptosis inducing factor 1)
- DNLZ (DNL-type zinc finger)
- AIF1 (allograft inflammatory factor 1)
- ANAPC15 (anaphase promoting complex subunit 15)
- CCL25 (C-C motif chemokine ligand 25)
- PTPRCAP (protein tyrosine phosphatase receptor type C associated protein)
- HMHB1 (histocompatibility minor HB-1)
